Organism: Caenorhabditis elegans
Source: TFLink, small- and large-scale evidence

Targets (6):
pcrg-1, spcs-3, egg-5, spe-48, mrps-28, tasp-1

Transcription factor: tbx-8 (T-box transcription factor tbx-8)
